# prolyl-tRNA aminoacylation

Organism: Rattus norvegicus
Source: Gene Ontology annotations
Aspect: biological process
Evidence codes: IBA biological aspect of ancestor; IEA electronic annotation; ISO sequence orthology

The process of coupling proline to prolyl-tRNA, catalyzed by prolyl-tRNA synthetase. The prolyl-tRNA synthetase is a class-II synthetase. The activated amino acid is transferred to the 3'-OH group of a methionine-accetping tRNA.

Genes annotated directly (2):
- Pars2 (prolyl-tRNA synthetase 2, mitochondrial): involved in, IEA; IBA
- Eprs1 (glutamyl-prolyl-tRNA synthetase 1): involved in, IEA; IBA; ISO

Identifier: GO:0006433
Parent terms: is a tRNA aminoacylation for protein translation
